PMC2603035__F3
Homo sapiens, Harmonizome dataset PFOCR Pathway Figure Associations 2023

Hereditary haemorrhagic telangiectasia: current views on genetics and mechanisms of disease (Pathway Figure Optical Character Recognition, )

Study: PMC2603035
Link: https://pfocr.wikipathways.org/figures/PMC2603035__F3.html
Set type: pathway

Genes (8):
- TGFB1 (transforming growth factor beta 1)
- SMAD4 (SMAD family member 4)
- PAH (phenylalanine hydroxylase)
- SMAD5 (SMAD family member 5)
- SMAD2 (SMAD family member 2)
- SMAD1 (SMAD family member 1)
- SMAD3 (SMAD family member 3)
- BMP2 (bone morphogenetic protein 2)
